# wegener's granulomatosis

Organism: Homo sapiens
Source: Harmonizome dataset DISEASES Text-mining Gene-Disease Association Evidence Scores
Set type: disease
Association: gene-disease associations from automated text-mining of biomedical literature
Measurement: association by text-mining

An autoimmune disease that is a vasculitis that is located_in lung, located_in kidney, located_in skin resulting from an autoimmune attack by antineutrophil cytoplasmic antibodies against small and medium-size blood vessels. (Human Disease Ontology, DOID_12132)

Genes (92):
- PRTN3 (proteinase 3)
- MPO (myeloperoxidase)
- CYCS (cytochrome c, somatic)
- CTSG (cathepsin G)
- BPI (bactericidal permeability increasing protein)
- TNFRSF1B (TNF receptor superfamily member 1B)
- RXRB (retinoid X receptor beta)
- SERPINA1 (serpin family A member 1)
- ELANE (elastase, neutrophil expressed)
- LTF (lactotransferrin)
- CRP (C-reactive protein)
- TMEM9B (TMEM9 domain family member B)
- NLRC3 (NLR family CARD domain containing 3)
- CD177 (CD177 molecule)
- CD4 (CD4 molecule)
- FCGR2A (Fc gamma receptor IIa)
- SELE (selectin E)
- CD79A (CD79a molecule)
- IL17D (interleukin 17D)
- HLA-DPB1 (major histocompatibility complex, class II, DP beta 1)
- CD52 (CD52 molecule)
- DCXR (dicarbonyl and L-xylulose reductase)
- VCAM1 (vascular cell adhesion molecule 1)
- ICAM1 (intercellular adhesion molecule 1)
- TNF (tumor necrosis factor)
- F2RL1 (F2R like trypsin receptor 1)
- AZU1 (azurocidin 1)
- CTLA4 (cytotoxic T-lymphocyte associated protein 4)
- PLSCR1 (phospholipid scramblase 1)
- FCGR3B (Fc gamma receptor IIIb)
- PNN (pinin, desmosome associated protein)
- THBD (thrombomodulin)
- NBPF10 (NBPF member 10)
- DHODH (dihydroorotate dehydrogenase (quinone))
- CD226 (CD226 molecule)
- KLF12 (KLF transcription factor 12)
- ITGAM (integrin subunit alpha M)
- IL1B (interleukin 1 beta)
- NACA (nascent polypeptide associated complex subunit alpha)
- VWF (von Willebrand factor)
- LYZ (lysozyme)
- SUPT20H (SPT20 homolog, SAGA complex component)
- STAT4 (signal transducer and activator of transcription 4)
- FPR3 (formyl peptide receptor 3)
- IL2RA (interleukin 2 receptor subunit alpha)
- ALG10 (ALG10 alpha-1,2-glucosyltransferase)
- IL18BP (interleukin 18 binding protein)
- RING1 (ring finger protein 1)
- EEA1 (early endosome antigen 1)
- SLC71A1 (solute carrier family 71 member 1)
- DGKA (diacylglycerol kinase alpha)
- THEM4 (thioesterase superfamily member 4)
- PRKCQ (protein kinase C theta)
- ALLC (allantoicase)
- SLAMF6 (SLAM family member 6)
- IGLV7-43 (immunoglobulin lambda variable 7-43)
- IL1RN (interleukin 1 receptor antagonist)
- XCL1 (X-C motif chemokine ligand 1)
- FCF1 (FCF1 rRNA-processing protein)
- CCR5 (C-C motif chemokine receptor 5)
- CEACAM8 (CEA cell adhesion molecule 8)
- RIMS1 (regulating synaptic membrane exocytosis 1)
- IL10 (interleukin 10)
- C1orf174 (chromosome 1 open reading frame 174)
- IL5RA (interleukin 5 receptor subunit alpha)
- TNFSF13B (TNF superfamily member 13b)
- HLA-DRB4 (major histocompatibility complex, class II, DR beta 4)
- SAA4 (serum amyloid A4, constitutive)
- CD80 (CD80 molecule)
- PRSS3 (serine protease 3)
- MMEL1 (membrane metalloendopeptidase like 1)
- B3GAT1 (beta-1,3-glucuronyltransferase 1)
- IGHV3-9 (immunoglobulin heavy variable 3-9)
- IL32 (interleukin 32)
- IL6 (interleukin 6)
- TUBGCP4 (tubulin gamma complex component 4)
- CCL2 (C-C motif chemokine ligand 2)
- PTPN22 (protein tyrosine phosphatase non-receptor type 22)
- NLRP7 (NLR family pyrin domain containing 7)
- HAVCR1 (hepatitis A virus cellular receptor 1)
- CD68 (CD68 molecule)
- NELFCD (negative elongation factor complex member C/D)
- CXCL8 (C-X-C motif chemokine ligand 8)
- LTA (lymphotoxin alpha)
- LAMP2 (lysosome associated membrane protein 2)
- NOD2 (nucleotide binding oligomerization domain containing 2)
- RAET1E (retinoic acid early transcript 1E)
- IL2RB (interleukin 2 receptor subunit beta)
- LY96 (lymphocyte antigen 96)
- BTNL2 (butyrophilin like 2)
- IL2 (interleukin 2)
- DAXX (death domain associated protein)
